Organism: Homo sapiens
Source: Harmonizome dataset GO Biological Process Annotations 2025
Set type: biological process
Association: gene-biological process associations from curated gene annotations
Measurement: association by literature curation

Genes (7):
BMP2, DKK1, EGFR, FRS2, FZD7, HEY2, SOX6

Gene list: negative regulation of cardiocyte differentiation
Link: http://amigo.geneontology.org/amigo/term/GO:1905208
